GO0032839 dendrite cytoplasm
Mus musculus, miEAA, miRWalk GO mature

microRNAs (17):
mmu-let-7b-5p, mmu-miR-136-5p, mmu-miR-148a-3p, mmu-miR-148b-3p, mmu-miR-152-3p, mmu-miR-181a-5p, mmu-miR-205-5p, mmu-miR-223-3p, mmu-miR-26a-5p, mmu-miR-30e-5p, mmu-miR-324-3p, mmu-miR-340-5p, mmu-miR-425-5p, mmu-miR-541-5p, mmu-miR-758-3p, mmu-miR-9-5p, mmu-miR-92a-3p
